Heart Block
Homo sapiens, Rat Genome Database disease ontology annotations

Impaired conduction of cardiac impulse that can occur anywhere along the conduction pathway, such as between the SINOATRIAL NODE and the right atrium (SA block) or between atria and ventricles (AV block). Heart blocks can be classified by the duration, frequency, or completeness of conduction block. Reversibility depends on the degree of structural or functional defects.

Identifier: DOID:9003163
Synonyms: Atrioventricular Dissociation; Atrioventricular Dissociations; Auriculo Ventricular Dissociation; Auriculo-Ventricular Dissociations; A V Dissociation; A-V Dissociations
Parent terms: is a Cardiac Arrhythmias
Child terms with annotated genes: atrioventricular block (15); atrial standstill 1 (3); sick sinus syndrome (13); CEREBELLAR ATAXIA, BRAIN ABNORMALITIES, AND CARDIAC CONDUCTION DEFECTS (1); Nonprogressive Heart Block (1); Sinoatrial Block (2); Bundle-Branch Block (4); Atrial Septal Defect with Atrioventricular Conduction Defects (1)
Evidence codes: EXP inferred from experiment; IAGP association of genotype and phenotype; ISO sequence orthology

Genes annotated directly (17):
- ANK2 (ankyrin 2): IAGP from ClinVar PMID:25741868
- SCN5A (sodium voltage-gated channel alpha subunit 5): IAGP from ClinVar PMID:25741868
- AKAP10 (A-kinase anchoring protein 10): IAGP from ClinVar PMID:25741868
- LMNA (lamin A/C): EXP from CTD PMID:15996213
- CACNA1C (calcium voltage-gated channel subunit alpha1 C): IAGP from ClinVar PMID:25741868
- EGR1 (early growth response 1): ISO PMID:15809371
- SCN10A (sodium voltage-gated channel alpha subunit 10): EXP from CTD PMID:20062061
- CASQ2 (calsequestrin 2): IAGP from ClinVar PMID:25741868
- KCNQ1 (potassium voltage-gated channel subfamily Q member 1): IAGP from ClinVar PMID:25741868
- OBSL1 (obscurin like cytoskeletal adaptor 1): IAGP from ClinVar PMID:25741868
- CACNA1D (calcium voltage-gated channel subunit alpha1 D): EXP from CTD PMID:26831068
- MYH6 (myosin heavy chain 6): IAGP from ClinVar PMID:25741868
- MTFMT (mitochondrial methionyl-tRNA formyltransferase): IAGP from ClinVar PMID:21907147
- KCNJ5 (potassium inwardly rectifying channel subfamily J member 5): EXP from CTD PMID:26831068
- ANKRD11 (ankyrin repeat domain 11): IAGP from ClinVar PMID:25741868
- RYR2 (ryanodine receptor 2): IAGP from ClinVar PMID:23861362; IAGP from ClinVar PMID:25741868
- SOX6 (SRY-box transcription factor 6): ISO PMID:10760285

Further genes annotated to more specific terms (27):
EXOSC5, IRX5, KL, SYNE1, KCNJ16, RBM20, TRPM4, POMC, LDLR, MECP2, KDM5B, GNAI2, AGXT, CRELD1, ADNP, SNRNP200, TWNK, AGT, GJA5, KCNA5, AGO2, GNB2, NPPA, HCN4, NKX2-5,
SNTA1, HCN1
